# Impedance of left leg 23108 raw

Organism: Homo sapiens
Source: Enrichr library UK Biobank GWAS v1
Set type: genes mapped to variants associated with a trait
Resource: https://www.ukbiobank.ac.uk/tag/gwas/

Genes (644):
ABCB5, ABCC9, ABCG2, ABHD17C, ACAN, ACO1, ACSL6, ACVR2B, ADAM22, ADAMTS10, ADAMTS14, ADAMTS17, ADAMTS3, ADAMTS5, ADAMTS6, ADAMTSL3, ADARB2, ADAT2, ADCY9, ADGRD1, ADGRL4, ADK, ADM, AFF3, AKAP6,
AKIRIN2, ALKAL2, ALPK1, AMIGO1, AMIGO2, AMPD3, ANAPC1, ANAPC10, ANAPC4, ANGPT2, ANKRD26, ANO1, AP3B1, APOBR, ARFGAP2, ARG1, ARHGAP21, ARHGEF2, ARHGEF26, ARHGEF40, ARID3C, ARID5B, ARL15, ARSJ, ARVCF,
ASCC3, ATAD2B, ATP13A2, ATP2B1, ATP5MC2, ATRN, AUTS2, BABAM2, BANK1, BANP, BBOX1, BBX, BCAR1, BDNF, BICD2, BIN1, BLK, BLNK, BMP2, BNC2, BOP1, BRD10, BRINP3, BSN, C14orf39,
C17orf67, C9ORF38, CADM1, CADM2, CADPS, CALCOCO1, CALCR, CAMK1G, CAPZB, CAST, CASZ1, CBLN4, CBX8, CCDC146, CCDC178, CCDC39, CCDC62, CCER1, CCN1, CCND1, CCND2, CCND3, CCNE1, CCNJ, CCR3,
CD151, CDK8, CDKN3, CELF4, CEP120, CES5A, CIART, CKB, CMIP, CNEP1R1, CNNM2, CNOT9, COL11A1, COL1A2, COL2A1, COL4A2, COL5A2, COL8A2, COL9A3, COPG1, COQ10B, COQ8A, CPA4, CPNE4, CPS1,
CRAMP1, CRHR1, CSGALNACT1, CSHL1, CSTPP1, CTNNAL1, CTRB1, CTSF, CXXC5, CYBRD1, CYP2C9, DAGLA, DAPP1, DCAF4L2, DCP1A, DCST2, DDC, DELEC1, DGKB, DIAPH3, DIP2B, DIRC3, DLC1, DLEU7, DNAJB4,
DNAJC27, DOC2A, DOCK3, DRAM1, DUSP10, DUXA, DYM, DYNC2H1, EBF1, ECE2, EDNRB, EFEMP2, EFR3B, EIF2B3, ELAVL2, EN1, ENPP2, ERI1, ETV5, EVA1C, EVI5, EXD3, FABP2, FAIM2, FAM107B,
FAM120A, FAM120AOS, FAM221B, FAM228B, FAM9B, FANCL, FBLN2, FBN2, FBXL17, FBXO4, FCHO2, FER, FGF13, FGFR1, FGFR4, FHIT, FLT3, FLT4, FMNL1, FNDC3B, FNIP1, FOXD3, FOXF1, FOXP1, FPGT-TNNI3K,
FRMD7, FRS3, FST, FTO, FUBP1, FZD7, GATB, GCKR, GGPS1, GHR, GJB7, GLCE, GLIS3, GMDS, GNGT1, GNL3, GNPDA2, GPR26, GPR52, GPR61, GPRC5B, GRID1, GRIN2A, GRP, GSK3B,
GTF2I, GYPA, HDAC3, HEYL, HINT1, HIP1, HLA-A, HLA-B, HLA-C, HLA-DQB1, HLA-DRA, HLX, HNRNPD, HOXA11, HOXB9, HOXC6, HOXD1, HS6ST2, HS6ST3, HSD17B12, HSPA5, HSPD1, HTR4, HUWE1, IARS1,
IFT140, IFT56, IGF2, IGFBP3, IL13RA1, INKA2, IQCN, IRF2BPL, IRS1, IRX5, ITGB5, ITIH1, JADE2, JAG1, JAZF1, JPH2, KANSL1, KCNE4, KCNH2, KCNJ2, KCNK17, KCNQ1, KCNU1, KCTD15, KDM3B,
KIAA0087, KIAA0319L, KIF5A, KLF12, KLF16, KLHL10, KLHL11, KLHL3, KRTAP4-11, KRTAP4-9, L3MBTL3, LBR, LCORL, LIN28B, LIN52, LINC01118, LINC01549, LINC01565, LINGO2, LMO3, LMOD1, LMX1B, LOXL1, LOXL4, LRFN2,
LRFN5, LRIG1, LRRC53, LTBP1, LYPLAL1, MACF1, MACROH2A1, MAD1L1, MAD2L1, MAFB, MAFF, MAML1, MAN1A1, MAP2K5, MAP2K6, MAPK3, MAU2, MBP, MC4R, MDGA2, ME3, MEF2C, MEGF10, MEOX2, METTL15,
MGMT, MICOS10, MINDY3, MITF, MLLT10, MLXIPL, MMP16, MOB4, MOV10, MPDZ, MPPED2, MPRIP, MRGPRF, MRPL33, MRTFA, MSRA, MSTO1, MVK, MYO9B, MYOM3, NADK, NAV3, NCOA6, NCOA7, NCOR2,
NCR3LG1, NDUFS4, NEDD1, NEDD4, NFAT5, NFATC1, NFIB, NIPBL, NOC3L, NOL10, NOLC1, NOX1, NPEPPS, NPHP3, NPR3, NQO1, NRG1, NRXN3, NSD3, NSUN3, NSUN5, NTNG1, NUCKS1, NUDT3, NUDT6,
NUP155, NUP160, NYNRIN, OBP2B, OLFM4, ONECUT1, OPHN1, PA2G4, PAM, PAPPA, PARD3, PARD3B, PASK, PATJ, PCBP1, PCDH17, PCDH18, PCDH7, PCDH9, PCED1A, PCSK5, PDE5A, PDGFRA, PDIA3, PDLIM5,
PGM5, PGPEP1L, PHC1, PHC2, PHF2, PHF20, PHLPP2, PHOSPHO1, PI4KB, PIEZO1, PIGU, PIK3R1, PINX1, PJA1, PKD1, PKHD1, PLAG1, PLCL1, PLPP3, POC1A, POC5, POP5, POU2F1, POU3F3, PPARG,
PPARGC1A, PPP1R37, PPP1R3A, PPP6R3, PRKCE, PRKD1, PRKDC, PRKG1, PRR14L, PRRX1, PRTFDC1, PSMA5, PTBP2, PTCH1, PTGFR, PTK2, PTOV1, PTPN13, PTPN14, R3HCC1L, R3HDM2, RAB18, RAB27A, RAB5B, RALY,
RANBP17, RAP2C, RAPGEF6, RARB, RARRES2, RBBP6, RBM19, RBM26, RBPJ, RCC1L, RELN, REXO1, RHCG, RHEBL1, RHOD, RIBC2, RILPL2, RIN3, RNF144B, RNF185, ROBO1, RP1L1, RP9, RPN1, RPS6KA5,
RPS6KA6, RPTOR, RREB1, RTEL1, RUNX2, RYK, SALL1, SATB2, SAXO1, SBF2, SCAP, SCAPER, SCARF2, SEC16B, SEMA3F, SEMA4A, SEMA6D, SENP7, SERBP1, SETD9, SGCZ, SGO1, SH3PXD2B, SHISAL2B, SIM2,
SIPA1L2, SKOR1, SLA2, SLC12A2, SLC15A5, SLC1A3, SLC2A2, SLC38A2, SLC39A8, SLF2, SLIT3, SMAD6, SMG6, SMOC1, SMPD3, SNAP47, SNCA, SND1, SNED1, SNTG2, SNUPN, SOX6, SPATA19, SPCS3, SPIDR,
SPRED1, SPRYD7, SPSB1, SQOR, SREBF1, SRR, SRSF5, SSBP2, ST3GAL6, ST7L, ST8SIA4, STAB2, STAG1, STAU2, STC2, STK35, STRA6, STX1B, STXBP6, SUPT3H, SURF6, SWAP70, SYN3, SYNE1, TACR3,
TAL1, TBX15, TBX18, TBX3, TCF4, TEAD1, TET1, TET2, TEX10, TFAP2B, TGFBR3, THADA, TIAL1, TLR4, TMC3, TMC5, TMED7, TMEM18, TMEM219, TNC, TNFRSF11A, TNP1, TNRC6B, TNXB, TP53,
TRA2A, TRADD, TRIB1, TRIM36, TRMT61A, TSC22D2, TSPAN3, TSPAN4, TSPAN9, TTC34, TTC39A, UBAP2, UBE2E2, UBE2G1, UBE2L3, UBE2R2, UBE2W, UBXN2A, UGGT2, ULK4, UNC79, UNCX, UPK3B, UQCC1, USP10,
USP11, USP53, VCAN, VCL, VEGFA, VEGFC, VEPH1, VGLL4, VIRMA, WDR70, WNK1, WNT4, WSCD2, WWOX, XKR6, XPC, XRN2, YES1, YTHDF3, YWHAQ, ZBTB10, ZC3H4, ZDBF2, ZFAT, ZFHX4,
ZFP36L2, ZFP64, ZFYVE1, ZHX3, ZIC3, ZNF121, ZNF142, ZNF292, ZNF366, ZNF426, ZNF438, ZNF469, ZNF503, ZNF652, ZNF800, ZRANB1, ZSCAN2, ZSWIM4, ZSWIM6
